PFOCR Pathways 2023
Organism: Homo sapiens
Source: Enrichr
Each entry lists genes read from a pathway figure of a published paper.

DAP, SMO, CEP164, FBF1, KIF14, SCLT1 (PMC7265313 F9)
SOX2, APC, WNT3A, PROX1, WNT3, NEUROD1 (PMC4061808 F4)
TGFB1, MAG, MOG, TGFBI, LINGO1 (PMC4061877 F4)
ERBB4, ERBB2, ERBB3, TYR, EGFR (PMC4063996 F2)
UNK, APC, ROCK2, LRP6, AXIN2, LRP5, ROR2, CD44 (PMC4064060 F1)
GSK3B, APC, CDH1, PPARG, PTEN, MMUT (PMC4064060 F4)
MYD88, TBK1, TRAF6, IRF3, TLR9, IRAK4, TLR3 (PMC406426 F1)
CRABP2, DIO2, DIO3, RARA, TSHR, TSHB (PMC4064697 F2)
NRAS, SRC, MC1R, MITF, SDC2, BRAF (PMC4064721 F2)
NRAS, PDGFRB, CDK4, PTEN, BRAF, MTOR, EGFR, IGF1R (PMC4064951 F2)
IST1, AKT1, AKT2, PDK1, SGK1 (PMC4065255 F1)
UNK, JUN, CCL12, GDNF, NRG1, LIF, CCL2 (PMC4065826 F2)
CDK6, CDK4, CDK2, ATM, CDC25A, ATR, MDM2 (PMC4066235 F4)
WEE1, ATM, CDC25A, CDK1, ATR, MDM2 (PMC4066235 F5)
SP1, GSR, RAC1, PDK1, CDC42 (PMC4066639 F5)
COL2A1, FGF10, COL9A1, SOX9, SOX10, FGFR2 (PMC4067963 F10)
NAMPT, QPRT, NRK, NAPRT, ACMSD, NADSYN1 (PMC7775471 F3)
NQO1, LYN, SHH, SP3, SOX18, ERG, NKX2-1, FYN (PMC4068281 F3)
TLR2, SCARB2, BAD, CCL4, TNF, CD14, JAK1 (PMC4068285 F4)
JUN, CASP9, RIPK3, CASP3, MLKL, RIPK1 (PMC4069059 F7)
GRK2, PC, PCX, BTK, CSK, ELK1 (PMC5535966 F8)
SUZ12, EED, STAT3, MET, EZH2 (PMC6561926 F9)
TERT, IRF3, TRAF3, IRAK4, IRF7, TLR3 (PMC4070007 F1)
CD86, CYP27B1, VDR, CD40, IL21, CCL22, IFNG, CD80 (PMC4070857 F2)
PC, IRS1, PCX, BAX, PDK1, MTOR, SHE (PMC4071201 F2)
TLR2, TLR1, MYD88, C5, MAL, SMURF1, TCN1 (PMC4071223 F7)
NRP1, CDH1, MAOA, TWIST1, HIF1A (PMC4071401 F11)
ATM, DCK, ADA, MTOR, ATR (PMC4073278 F7)
NMNAT2, NAMPT, NMNAT1, NMNAT3, SIRT1, CLOCK (PMC4073609 F2)
SMAD4, TCF12, TWIST1, MSX2, SMAD6, RUNX2 (PMC6023907 F3)
BDNF, CASP3, ATF6, MTOR, TIAM1 (PMC3076924 F2)
MMP2, CDH2, ILK, CDH1, MTOR (PMC5029683 F8)
IFNE, CUL3, CUL1, RBX1-PS, IFNAR1, RBX1, SKP1 (PMC4074570 F3)
SRC, IQGAP1, SHB, TYR, HDAC7, CDC42 (PMC4075038 F3)
C6, RGS4, RGS2, TRPC1, C3 (PMC3875464 F3)
SHH, KIT, SMO, CDH2, CXCR4, HES1, MSC (PMC3908275 F5)
CAT, FAS, BAX, FADD, SIRT1, BID (PMC5130051 F2)
NNT, NDUFA5, IDH2, DLAT, ALDOA, NDUFV1, OGDH (PMC4075482 F5)
CPT1A, FASN, INSIG1, SCAP, PCK1 (PMC4076091 F7)
XBP1, TRAF2, ATF6, EIF2A, ATF4 (PMC4076992 F2)
